Organism: Homo sapiens
Source: SMPDB, Enrichment Map gene sets

Genes (8):
GNAQ, GNB1, GNG2, HRH1, ITPR1, NFKB1, PLCB1, PRKCB

Pathway: Tolpropamine H1-Antihistamine Action
Identifier: SMP0062621
